microRNA set: PTPN4
Species: Homo sapiens
Database: miEAA, miRTarBase mature

microRNAs (62):
- hsa-miR-5089-5p
- hsa-miR-20b-5p
- hsa-miR-130a-3p
- hsa-miR-18a-3p
- hsa-miR-454-3p
- hsa-miR-512-3p
- hsa-miR-93-5p
- hsa-miR-429
- hsa-miR-6504-3p
- hsa-miR-4698
- hsa-miR-4438
- hsa-miR-519d-3p
- hsa-miR-148a-3p
- hsa-miR-8084
- hsa-miR-526b-3p
- hsa-miR-4709-5p
- hsa-miR-4670-3p
- hsa-miR-3144-3p
- hsa-miR-4760-5p
- hsa-miR-3609
- hsa-miR-1913
- hsa-miR-4731-5p
- hsa-miR-106a-5p
- hsa-miR-1305
- hsa-miR-200b-3p
- hsa-miR-520g-3p
- hsa-miR-301a-3p
- hsa-miR-7151-3p
- hsa-miR-5589-5p
- hsa-miR-186-3p
- hsa-miR-19b-3p
- hsa-miR-548ah-5p
- hsa-miR-607
- hsa-miR-519b-3p
- hsa-miR-4766-5p
- hsa-miR-106b-5p
- hsa-miR-619-5p
- hsa-miR-20a-5p
- hsa-miR-324-3p
- hsa-miR-4295
- hsa-miR-520h
- hsa-miR-301b-3p
- hsa-miR-4707-3p
- hsa-miR-4803
- hsa-miR-4796-3p
- hsa-miR-519a-3p
- hsa-miR-150-5p
- hsa-miR-3973
- hsa-miR-489-3p
- hsa-miR-130b-3p
- hsa-miR-17-5p
- hsa-miR-519c-3p
- hsa-miR-6778-3p
- hsa-miR-142-5p
- hsa-miR-5590-3p
- hsa-miR-8061
- hsa-miR-2054
- hsa-miR-6506-5p
- hsa-miR-3666
- hsa-miR-376a-5p
- hsa-miR-627-3p
- hsa-miR-200c-3p
